# Schnyder corneal dystrophy

Organism: Mus musculus
Source: Alliance of Genome Resources disease annotations
Evidence codes: IEA electronic annotation; TAS traceable author statement

A stromal dystrophy that is characterized by abnormal deposition of cholesterol and phospholipids in the cornea and that has material basis in heterozygous mutation in the UBAID1 gene on chromosome 1p36.

Associated genes (1):
- Ubiad1 (UbiA prenyltransferase domain containing 1): implicated, TAS (Ubiad1<em1Wwk>) PMID:29977031 | implicated via orthology, IEA based on UBIAD1 (Hsa)

Identifier: DOID:0060456
Synonyms: corneal dystrophy crystalline of Schnyder; crystalline stromal dystrophy; hereditary crystalline stromal dystrophy of Schnyder; SCCD; Schnyder crystalline corneal dystrophy
Parent terms: is a autosomal dominant disease; is a stromal dystrophy
